Organism: Homo sapiens
Source: ChEA3 tissue library, skin
Content: genes co-expressed with the factor in samples of this tissue

Co-expressed genes (299):
RP11-124L9.2, WASH5P, NKTR, BIRC6, RP11-848G14.5, TIGD1, NAIP, POLR2J2, OGT, SMG1P5, ERVW-1, SMG1, SMG1P3, SPDYE16, POLR2J3, THADA, KMT2C, DNHD1, MYSM1, CCDC125, KMT2A, SMG1P1, SMAD2, RYR2, USP34,
SLC2A3P4, UNC80, PARP8, RBM39, MDM4, GOLGA2P11, TAS2R3, RP11-252A24.2, DUXAP9, AC073091.2, MYH4, UBR4, SUCLG2P4, CLK3, DMTF1, NBPF5P, RP11-335E8.1, COA1, OR51I1, RP11-601H16.1, NR2C2, TAS2R30, SRSF1P1, SUCLA2P2, CTD-2269E23.3,
PES1P1, AKAP8P1, OR51B3P, TNRC6A, OR52D1, SCAND2P, ZBTB37, MYH13, MEGF11, GS1-600G8.4, HELB, NOTCH2NLA, ATXN3L, AP000769.1, RP11-42L13.3, OR51M1, RP11-299H22.3, OR8D1, OR51B8P, RP11-467M13.3, NSUN5P1, RBM15, RP11-275A14.1, OR10D3, OR51B2,
CYB5R4, WDR27, MYH1, BAGE2, OR51B6, ZNF621, OR8D2, AC000374.1, ZNF814, OR51Q1, ALK, PCDHA8, STAG3, ELMO1, ZNF587, OR8G2P, SLC5A3, TPTE, HERC2P9, TRA2B, DPY19L3, RP11-9J18.1, EIF3FP1, PCDHA3, AC104389.31,
SLC16A6P1, NFYAP1, APOL4, OR8B2, POTEG, MED15P1, GADL1, OR51I2, RP11-536C10.10, AACSP1, RP11-419C19.3, DDX17, POTEI, MED15P7, ZNF562, MON2, ASH1L, OR8X1P, OR8B8, ATM, PMPCAP1, MORC4, TRRAP, AC009310.1, ATR,
FNBP4, RBM5, POTEE, CCDC144BP, SRGAP2, RPP40P1, OR51J1, BOD1L1, ZNF75BP, RP13-492C18.2, STAG3L3, OR8G1, CCDC144NL, DDX5, OR8B6P, OR8B10P, RP11-419C19.1, SOX5, HERC2P2, ZNF780B, OR8B4, LA16C-3G11.7, TUFMP1, SLFNL1, MED28,
RAB26, KNTC1, ZNF670-ZNF695, STAG3L5P, FAM241A, ACP6, AC008072.1, MPV17L, SYTL5, PFN1P2, NF1, SFMBT2, PHYKPL, TUT4, CHD6, ZBED6, UHRF2, RPL32P14, OR8G3, UBR5, PARGP1, OR8C1P, ST8SIA4, KDM4C, GTF2IP13,
SREK1, SLITRK5, SPATA31C2, VMP1, LUC7L, OR51A10P, ANKRD30A, AP000347.2, B4GALNT2, TMEM161B, AVL9, RPL32P3, NF1P6, RP11-697E23.1, SNX18P3, TMPRSS5, CTD-2269E23.2, RP11-536C10.26, CFLAR, SLC26A2, MTAP, AL023806.1, BMS1P22, PDHA1P1, SCAF11,
NF1P8, PCDHA10, INTS6, RP11-345K9.3, MAPKAPK5, OR6L2P, GRAMD4P2, DNM1, TUBB8P1, RP11-702C7.1, RP11-1023L17.2, VPS13C, BX004987.1, RP11-674I16.1, DCAF8, OR8A2P, MYORG, FUBP1, PPFIBP1, WI2-88277B6.1, TRIM52, CHD2, PARP15, GRAMD1B, EDRF1,
WTIP, ADAM22, SALL4P1, ZNF445, STAG3L2, MZF1, PCNX1, TBX10, RSRC2, GPATCH2L, KCNB1, LRRC37A4P, CENPIP1, ALG11, SHISA9, RGPD2, DCAF16, RIC1, SPICE1, KYNU, COL19A1, BTAF1, PCDHA2, FAR2P2, RP11-262H14.5,
TRPM3, ZNF519, PDPR, SHROOM4, SCART1, RP11-488L18.4, ZNF594, AKAP13, RBM12B, GOLGA2P5, KANSL1, ACSF3, DYNC2H1, POU2F1, SECISBP2, SFT2D2, RP11-1023L17.1, ZNF655, DMRTA1, RP11-17E4.1, METTL21AP1, AC136616.1, RGPD5, C12orf76, DPY19L2P2,
FAR2P1, FOXR2, FAR2P4, POTEH, FAM186B, LRRC37A2, AC104057.1, HLA-DQA1, MMP16, HECTD4, TANC2, CEP192, RBM28, SRSF10, UGGT2, PCDHA4, AC104073.1, EPHA3, SLC6A10P, SYNRG, OR8Q1P, ZFC3H1, OR3D1P, GRM8

Transcription factor: ZNF207 (zinc finger protein 207)
